maleylacetate reductase activity
Aspergillus nidulans FGSC A4, Gene Ontology annotations

Catalysis of the reaction: 3-oxoadipate + NAD(P)+ = 2-maleylacetate + NAD(P)H + H+.

Identifier: GO:0018506
Parent terms: is a oxidoreductase activity, acting on the CH-CH group of donors, NAD or NADP as acceptor
Aspect: molecular function
Evidence codes: IEA electronic annotation

Genes annotated directly (1):
- ANIA_05178 (alcohol dehydrogenase ADH4): enables, IEA
